Gene list: Yaba monkey tumor virus EIF2a-like PKR inhibitor
Species: Homo sapiens
Database: Enrichr library Virus-Host PPI P-HIPSTer 2020
Set type: human proteins that interact, or are predicted to interact, with a virus or viral protein
Resource: http://phipster.org/

Genes (38):
- ARHGEF11 (Rho guanine nucleotide exchange factor 11)
- ARHGEF4 (Rho guanine nucleotide exchange factor 4)
- ATM (ATM serine/threonine kinase)
- BAG3 (BAG cochaperone 3)
- CD8A (CD8 subunit alpha)
- CDK2 (cyclin dependent kinase 2)
- CTNNB1 (catenin beta 1)
- DAAM1 (dishevelled associated activator of morphogenesis 1)
- DIAPH1 (diaphanous related formin 1)
- EIF2AK2 (eukaryotic translation initiation factor 2 alpha kinase 2)
- ELAVL1 (ELAV like RNA binding protein 1)
- EVL (Enah/Vasp-like)
- EZR (ezrin)
- FASLG (Fas ligand)
- FMNL1 (formin like 1)
- FN1 (fibronectin 1)
- GRB2 (growth factor receptor bound protein 2)
- HDGF (heparin binding growth factor)
- PDCD11 (programmed cell death 11)
- PFAS (phosphoribosylformylglycinamidine synthase)
- PHKG2 (phosphorylase kinase catalytic subunit gamma 2)
- POLR2D (RNA polymerase II subunit D)
- SFN (stratifin)
- SRC (SRC proto-oncogene, non-receptor tyrosine kinase)
- SRPK2 (SRSF protein kinase 2)
- STAT1 (signal transducer and activator of transcription 1)
- STAT3 (signal transducer and activator of transcription 3)
- UBC (ubiquitin C)
- UBD (ubiquitin like modifier D)
- VARS1 (valyl-tRNA synthetase 1)
- WASF1 (WASP family member 1)
- YLPM1 (YLP motif containing 1)
- YWHAB (tyrosine 3-monooxygenase/tryptophan 5-monooxygenase activation protein beta)
- YWHAE (tyrosine 3-monooxygenase/tryptophan 5-monooxygenase activation protein epsilon)
- YWHAG (tyrosine 3-monooxygenase/tryptophan 5-monooxygenase activation protein gamma)
- YWHAH (tyrosine 3-monooxygenase/tryptophan 5-monooxygenase activation protein eta)
- YWHAQ (tyrosine 3-monooxygenase/tryptophan 5-monooxygenase activation protein theta)
- YWHAZ (tyrosine 3-monooxygenase/tryptophan 5-monooxygenase activation protein zeta)
